Organism: Homo sapiens
Source: Rat Genome Database disease ontology annotations
Evidence codes: IAGP association of genotype and phenotype

Genes annotated directly (1):
- EIF2B3 (eukaryotic translation initiation factor 2B subunit gamma): IAGP from ClinVar; IAGP from OMIM; IAGP from ClinVar PMID:11835386; 6 more

Disease: leukoencephalopathy with vanishing white matter 3
A leukoencephalopathy with vanishing white matter that has material basis in homozygous or compound heterozygous mutation in the EIF2B3 gene on chromosome 1p34.
Identifier: DOID:0070372
Synonyms: EIF2B3-RELATED CONDITION; VWM3
Parent terms: is a leukoencephalopathy with vanishing white matter
